Organism: Homo sapiens
Source: Harmonizome dataset Pathway Commons Protein-Protein Interactions
Set type: interacting protein
Association: protein-protein associations from low-throughput or high-throughput protein-protein interaction data
Measurement: association by data aggregation

Genes (10):
- NME2 (NME/NM23 nucleoside diphosphate kinase 2)
- SGTA (small glutamine rich tetratricopeptide repeat co-chaperone alpha)
- RNF2 (ring finger protein 2)
- PHLDA3 (pleckstrin homology like domain family A member 3)
- UBQLN4 (ubiquilin 4)
- JAM2 (junctional adhesion molecule 2)
- UBC (ubiquitin C)
- APP (amyloid beta precursor protein)
- NME1 (NME/NM23 nucleoside diphosphate kinase 1)
- HTR2A (5-hydroxytryptamine receptor 2A)

Gene set: NME3
NME/NM23 nucleoside diphosphate kinase 3.  (NCBI Entrez Gene Database, 4832)
Link: http://www.ncbi.nlm.nih.gov/gene/4832
